PLEKHH3 (Homo sapiens): relations recorded in MSigDB transcription factor motif sets

PLEKHH3 has its expression controlled by ATF2; ATF4; BACH2; CDC5L; E4F1; EGR1; EGR4; FOXO4; JUN; LMO2; MAFG; MAZ; MEF2A; MYOD1; NFE2; NFE2L1; NFE2L2; PAX3; PAX4; POU2F1; TCF3; TEAD1; ZEB1.